Transcription factor: JUND (JunD proto-oncogene, AP-1 transcription factor subunit)
Species: Homo sapiens
Database: ChEA3 tissue library, brain
Content: genes co-expressed with the factor in samples of this tissue

Co-expressed genes (300):
CTXN1 ZNF358 MT-ND3 DUSP8 PALM LRRC4B UBXN6 PCSK1N RAB11B MT-ND6 GP1BB ELAVL3 BASP1 MT3 CACNG7 BTBD2 AGAP3 VAMP2 NYAP1 TLE5 SCAF1 LMTK3 NPDC1 ATP6V0C OLFM2
ADGRL1 CAMK2N1 SCRT1 NRXN2 SYN1 AJM1 RNF208 PRR36 GDI1 GRINA ATN1 CAMK2N2 SEMA6B MIR1199 MTSS2 SEZ6L2 ZBTB7A GNAO1 CNIH2 LY6H YPEL3 PDZD4 USF2 MAPK8IP1 SLC22A17
GSK3A CDK5R2 TMEM59L GRK2 ASPHD1 GDF1 BRSK1 CPLX1 UBALD1 PIP5K1C ASPNAT BRSK2 ABHD8 CLIP3 PRRT1 MAP3K10 NHERF2 PLPPR2 FKBP8 PNCK NR1D1 DNAJB2 FXYD1 ZNF865 ITPK1
MAPRE3 PIANP MAPK8IP2 PHF1 CHST1 NSMF PRRT2 NRGN CMIP TTC9B TMEM240 TMCC2 KIAA0930 TBKBP1 CELF3 RHBDL1 ACAP3 VSTM2L NLGN2 EVI5L GRIK5 DVL1 CHGA GIT1 WBP2
NFIC RBFOX3 CIC RAB26 RTP5 HCN2 ARHGAP23 CTIF PSD FBXL16 GNAS SSBP3 TLCD3B GAS2L1 CERS1 NOXA1 MT-ATP6 KCNJ4 DPP7 APC2 PEA15 IRF2BP1 CD81 SHC2 SH3GLB2
RHOB DYNLL2 PRKAR1B CEND1 TERF2IP STMN3 NEURL1 STMN4 B4GAT1 SNCB CASKIN1 TESK1 TNK2 BAP1 PPP2R5B EEF1A2 PANX2 SLC25A23 SNPH S100A1 CELF5 ZNF385A MAP1LC3A TMEM259 KIFC2
CLIP2 HSPB1 TMEM151A FOXO4 PRKACA SREBF2 CADM4 CA11 ZMIZ2 FAM219A APLP1 TNFSF12 DMPK EPN1 ADAP1 ARL8A SBF1 LHFPL4 CXXC5 CARMIL2 PPFIA3 SLC6A8 BEGAIN ADGRB2 SRCIN1
CALY AGAP2 RALGDS MT-ND2 SCN1B CCDC85B DLG4 ARHGDIA MT-ND1 SAMD14 NLRP1 MAP2K2 RAB3A RP5-1187M17.10 PTGDS CRTC1 MGRN1 PPP1R12C RASD1 LRP3 CEP170B LMTK1 KLC2 SLC8A2 ATP6AP1
MAST1 L1CAM ATP13A2 TOLLIP PLD3 ULK1 DMTN HRH3 TMEM132A SHISA4 ASIC3 HDAC5 STX1B ARHGAP33 MGAT5B JPH4 GPSM1 HPCAL1 ROM1 ZER1 CBX6 NBL1 KNDC1 LINGO1 PLEKHM2
TBC1D10B MAPK8IP3 MAPK3 PCBP4 PER1 SYT5 MAFK GPR162 NFIX IGSF8 SUN2 ABHD17A MLF2 TCEAL5 IZUMO4 TCEAL2 RUNDC3A CTBP1 PITPNM1 PPP1R9B MIB2 CCDC106 JPH3 LHPP SCAMP5
PEBP1 UBE2M CAMSAP3 NAPA FBXO44 HID1 MAZ AC255361.1 CAMK2B ATXN7L3 DAB2IP NGB ARHGDIG DIRAS1 MT-ND5 GGT7 MTND1P23 SF3A2 LGI4 ARHGEF25 FBXO2 ROGDI LGI3 C2CD4C SNRNP70
ZBTB4 BP-2171C21.5 PRR12 GNB1 H1-10 CLDN11 SOHLH1 REEP2 PAQR6 IGLON5 ST6GALNAC6 RNF187 GALNT9 MTCO2P12 TUBB4A VWA5B2 CELF4 COX7A1 STAC2 TMEM278 CNTFR GABRD APBB1 B4GALNT4 SKI
